Organism: Homo sapiens
Source: GTRD 20.06 (part 4 of 10)
Method: at least one ChIP-seq meta-cluster of the factor in the promoter, -1000 to +100 bp from the transcription start site

Bound genes, continued:
COL27A1, TMEM121B, INTS12, FAM174A, MIR3163, MT-RNR2, OTC, ENSG00000247317, NYAP2, ENSG00000279401, AC109322.1, SLC38A7, ENSG00000270435, CENPX, ADAMTS19, GPANK1, TRIDDENT, BAIAP2-DT, FNTB, ZNF433, ACSS2, DDX10, AC010181.2, GNL2, XXYLT1-AS2,
GABRB2, TRAF3IP2-AS1, TTC34, AL078612.1, PDE6G, ENSG00000273047, SIX2, RNF44, RTN1, RNU6ATAC11P, AL031283.3, LOC100129276, AL161668.1, ENSG00000233483, FCER1G, PGRMC1, ENSG00000246334, LINC01962, ENSG00000268153, AAAS, EXOSC6, PDYN-AS1, ENSG00000226041, PIK3CD-AS2, ZBTB44-DT,
NICN1, ENSG00000279229, TTC4, ENSG00000232963, FREY1, HGS, DERL1, NRL, CBLN3, ZNF276, ENSG00000279082, ENSG00000279703, HNRNPA3P8, AC118553.1, PSMA1, AL391097.1, TAAR4P, TRAJ48, FAM86B1, CDCP2, ACO2, ENSG00000258457, AC128687.2, ENSG00000280140, MARCHF6-DT,
PEX39, HABP2, ZKSCAN5, AC004918.4, ZNF420, METTL22, TNS3, CSK, XIAP, ENSG00000232332, VSTM2B-DT, CXCR3, FAM187A, ENSG00000256717, AC023389.1, ZNF212, ALKBH8, ENG, CDK13, ANGPTL6, ENSG00000280225, ENSG00000235554, CTDSP1, HPRT1, AGO2,
AC010463.3, ILDR2, NTHL1, MED30, BCYRN1, ENSG00000228685, EXTL2, SLFNL1, RNFT1, MALL, ENSG00000261202, GNB1-DT, CRIP2, SATL1, ENSG00000233531, MTMR9LP, ENSG00000275381, COG5, ENSG00000254780, ITCH, LOC107985101, AC124066.1, TMEM9B, F13A1, PRPF40B,
APOH, ENSG00000278934, IFIT2, ENSG00000274020, PTGR2, ENSG00000272139, AC011373.1, ENSG00000250519, ENSG00000236292, ZNF230-DT, ENSG00000257921, RPL10P15, ATP5MGP3, GLB1L2, ENSG00000226644, LHFPL5, TRIM67-AS1, AP006748.1, MLXIPL, LPO, TNFAIP2, AC009163.6, ARMC8, ENSG00000273485, YWHAZ,
ENSG00000279673, KCNK7, RNU6-930P, KLHDC8B, CCHCR1, CABP5, NOL8, IER5L, ARHGAP27P1-BPTFP1-KPNA2P3, DLGAP1, HOXA1, STK10, SMARCA2, KRT4, ZNF491, FMN2, APOL3, TFEB, MOSPD3, ASB12, SLC10A7, CDC123, RNU6-263P, UBXN8, ENSG00000256591,
RNU12, AC127002.2, LINC02909, GABRA4, DCAF12L2, MLST8, KBTBD12, RGMB-AS1, ENSG00000255909, HAO1, LINC02070, KRABD3, TUNAR, STAG3L4, ANKRD44-IT1, ENSG00000261882, SNORA62, ABHD3, IGLV3-19, KCNC3, TMEM167B-DT, AP001099.1, ENSG00000280852, SCGB2B2, PRRC2C,
TMC6, ATP23, AC087521.3, AC006299.1, KRT73-AS1, NAAA, ENSG00000254427, AC040170.1, KCNK4-CATSPERZ, ENSG00000265179, GPX1, ALDH8A1, TARBP1, BOD1L1, DEFA1B, ADAMTS20, ENSG00000231113, ENSG00000239969, RNASEK, MIR4513, AC008825.1, LINC02749, AC009812.1, PROC, PEX19,
C16orf86, ENSG00000236580, CREB3L4, MT1HL1, RN7SL319P, POU2F3-AS1, ADAM12, MIR4317, ESRP2, ENSG00000269646, LINC02139, ANKRD13D, FLJ38576, HS6ST3, AP003419.2, ENSG00000259917, ENSG00000203441, ZNF285, ENSG00000236080, LHFPL1, MIR34C, LCN8, ENSG00000259784, ENSG00000237978, RBM48,
RNVU1-4, MIR219A1, PLCH2, NR1I2, DEAF1, CHAF1B, AC021231.1, ZBTB6, TRIM52, OSGIN1, ENSG00000235354, SLC27A2, ENSG00000224220, EBF4, NCR1, NKX3-1, APBB1IP, SLC6A20, AC010139.1, DNAJB6, RPS6P8, FAM133B, AC008703.1, RAB39A, TRMT13,
EMSY-DT, MIR367, LINC00960, SOX3, PER1, TOMM7, MED15P9, GREB1L, FBXL5, LSG1, FOXO1B, ENSG00000279809, RNU5A-8P, RNA5SP21, IL17B, SELENOM, TCAIM, ENSG00000253853, MIR6507, ENSG00000234476, AC079790.1, RASGRP4, C2orf69P4, ENSG00000254348, ZBED5-AS1,
GALNT6, C12orf75-AS1, SLC25A13, ATP6AP1-DT, IRAG2, LOC100506235, DCAF6, DCXR-DT, ENSG00000234535, ZNF540, ESPL1, RNU4-10P, MZT2A, RPS6KA3, ENSG00000273472, B4GAT1, JRK, RNU7-90P, ZFPM2, Telomerase-vert, HMGCL, TEN1-CDK3, MAML2, AC008060.2, DDX39B,
LINC01399, CDH24, CACNA2D3, MTND6P3, RNU6-765P, RPL19, AL138831.1, RPS7, ENSG00000280406, ZNF790, LYSMD3, ENSG00000231395, ENSG00000236255, FAM234B, AC015911.2, ENSG00000236054, GANAB, FHL3, CIAO3, ENSG00000229291, TSLIG3B, APOLD1, MGAT1, OAZ2, ITGB7,
ITGA3, AC104187.1, BX322559.1, ENSG00000218676, ZNF226, AC132872.1, MACROD2-IT1, TNFRSF1A, TBL2, RNA5SP448, PLPP4, ENSG00000275386, ZNF443, LOC124909425, ST13, SETD1A, TFAP2E-AS1, SERPINB7, NFKBIL1, PEF1, TMEM54, USP42, TMEM42, MCM7, CD5,
ZNF154, CELF6, GRTP1-AS1, TTC31, ENSG00000234721, ENSG00000249421, CNGA1, AC121761.2, DNAI7, LOC101928894, DZIP1, LIME1, ENSG00000256966, RNA5SP495, SLC24A4, NAXEP1, RPL30P9, ZNF418, ENSG00000254518, ENSG00000232063, RARRES2P5, AL445490.1, ENSG00000234043, POLR2C, ENSG00000233225,
TSNAX-DT, UBASH3B, FAM193B, ZNF772, TIPRL, RNF24, GRM7, MAML1, LINC02371, P2RY8, KRTAP6-3, ENSG00000213118, AMFR, ENSG00000236848, UBA6, FUT8, ADAMTS14, LINC01285, MAD2L1BP, STUB1, ATG2B, AC091045.1, NPC1, C22orf46P, APOD,
ENSG00000225053, ENSG00000269961, MYO7A, AC012508.1, SLC38A4, ENSG00000235701, NMBR, ENSG00000277971, AC124861.1, ENSG00000230084, TRAPPC5, BX323046.1, ZFX-AS1, TSPYL1, FCGRT, RPL7P50, ENSG00000270889, CLU, PHC3, PGBD5, MT-TP, FBXO24, MYCBPAP, POLR2F-AS1, AL359258.2,
CT62, AXDND1, GPR180, CYP20A1, ZNF155, ENSG00000279901, AC022144.1, DIO1, MIR548O, ENSG00000248727, PIP5K1A, CEP126, HPCAL1, AL691482.3, FXYD4, MIR4488, MFSD2B, CEP85L, CNTN2, AL138767.1, PATL1, TMEM238L, FBXW2, ENSG00000183929, ENSG00000234789,
AC083806.3, RFX5, GPR139, SPAG6, TRAPPC14, MAST3, NEDD4, ENSG00000238257, TCF21, ENSG00000213344, NPRL3, C1QTNF2, LINC03100, PRPF6, ENSG00000228948, SAMTOR, TMTC3, DENND1A, TRAF3IP2, RNF146, H4C1, ENSG00000224372, PIGC, SNORD22, DPY19L2P2,
RAB26, GPS2P2, ENSG00000231328, NDOR1, SIAE, SLC29A1, AC004908.2, AP1B1, ENSG00000225850, DNLZ, EFEMP1, FCRL3-AS1, TULP3, TNFAIP1, AL356441.1, ENSG00000214826, PPTC7, CLIP2, DSCR8, RRP7A, WDR11, STOM, ENSG00000244286, PVR, AL357033.3,
ENSG00000202360, KRABD5, GTF2E1, PAEP, ENSG00000214533, ENSG00000188459, AL157392.4, M1AP, RNU6-859P, ARL1, ENSG00000245904, MIR124-2, SIRPB1, TMEM102, TBC1D19, ENSG00000218980, ENSG00000227671, ZNF69, ENSG00000237786, MAFG, ENSG00000280836, HNRNPA1P64, PSMD7, WDR31, ROCK1,
NIFK-AS1, SFXN3, MRPL15, ENSG00000228791, TMEM14A, MPZL3, ARHGEF25, CSRP2, ECT2L, ENSG00000280193, CLEC1A, ENSG00000228350, MRPL19, F10-AS1, MOB3A, SNCAIP, AC105275.1, FAM149B1, SMYD4, INHBC, FHIP1B, CD101, GAB1, MIR4273, AL031717.1,
PBLD, PPARG, C11orf98, MTCL3, AC099314.1, TRIM35, AC234772.2, ENSG00000144785, AL358613.2, MIR6077, AC034102.3, TRMT1, ENSG00000249679, GRK1, ENSG00000260908, ENSG00000257155, NT5E, ENSG00000220347, APPL2, LOC124903916, H4C6, VWC2L, RFXANK, CEACAMP10, AC068389.2,
RB1-DT, CCT3, LRRC75A, ZNF844, PTPRA, TMEM128, COL6A1, PTPN13, ENSG00000225205, MTDHP2, GALNT14, AP2S1, MAP1LC3A, ZNF224, LINC00896, RPUSD2, ENSG00000260572, TRBJ1-4, B3GALNT1, FAM174A-DT, KLK6, JMJD1C, CYP27B1, LEMD2, MTCYBP33,
HTT-AS, IFT54, PRR14L, USH1C, LOC100422526, TMEM145, PCDHAC1, CPLX3, DNPEP-AS1, AC099684.3, ENSG00000243024, ENSG00000261548, AC010768.2, ENSG00000235930, NAGS, DCLRE1C, MRNIP-DT, ZCCHC7, BDKRB2, FBXO4, LILRB3, LRP10, LOC101060000, HORMAD2, THRB,
VNN1, ENSG00000254635, PIP5K1C, TLR10, MTNAP1, MIR153-1, LOC100996792, TDO2, MACROH2A1, AC091917.1, C12orf43, CTNNB1, GNPDA2, NDUFB5, MIR451B, RANBP1, ENSG00000257052, ENSG00000241334, MAP4K1, KISS1R, USP38-DT, ATG14, INSYN2A, C11orf86, ENSG00000266794,
AC137630.3, THEMIS2, ENSG00000279259, SLC35F1, BPTF, CRTC2, TCEA2, USP46-DT, QTRT1, FOXRED2, PLPPR1, TMEM175, FAM135A, ZFHX2, OSTC, SACK1B, SEMA3D, LINC02444, ENSG00000220937, UBN1, Z93930.3, PLCD3, PAXBP1, XRCC3, MIATNB,
AC093248.1, TAOK1, DNAH7, ATP6V0CP3, SLC66A2, COQ9, ENSG00000250716, PANO1, PRDM11, ENSG00000233588, AC073314.1, DPP10-AS1, ENSG00000213999, RN7SL45P, SNORA2C, NORAD, CTPS1, DIRAS2, ENSG00000275693, OSCP1, TBC1D32, GAD1, AC111170.1, RNU6-745P, ADNP-AS1,
TOMM6P1, HIF3A, SYCE2, AC009269.5, PNOC, KHDC1-AS1, PIK3CD-AS1, RPS15P2, SLC15A1, LIMK1, ENSG00000277013, ENSG00000250654, GNAT2, ZNF780B, ENSG00000258655, H4C4, KCNS1, ENHO, CDH18, GPATCH2L, EMC10, AC016257.1, C8orf74, ROGDI, PDE3A,
RACGAP1, AC090527.3, AC119403.1, ENSG00000237753, NABP1, SNORD110, SGPL1, TMOD4, DUBR, RAP1GAP2-AS1, ELOVL6, KCNQ2, H2BC16P, SLC4A8, CALY, SNORA70, GRIA4, LCIIAR, TYW3, LRPPRC, ENSG00000251363, RFWD3, TBC1D2, ALPI, ABHD15,
AC087289.5, RIIAD1, ENO1, LDHC, AC112220.3, NCOA2, KIF3B, CSDE1, CYP1B1-AS1, TMEM204, C2CD4A, DBNL, HPSE, GUSBP12, RTL8C, PYGM, SLC6A1, CTDSP2, ENSG00000262728, MYADM, ENSG00000251569, AL136376.1, ENSG00000235214, LTK, POLR2J4,
AL357140.2, AL391262.1, PSG2, AP003115.1, HYDIN, DEFA5, AC026470.3, KAT6A, GRHL2, TOGARAM1, SHTN1, SNX25, P2RX7, GRAMD4, LINC01606, CHIC2, CD2BP2, ZNF75D, CGB1, MIR4292, DUX4L45, LHFPL3, NSMF, AC025259.1, ENSG00000261487,
RDM1, ENSG00000236200, PTH1R, SURF4, ADAMTSL1, ENSG00000279698, TSLIG3C, AC009093.4, AC008406.1, SOX15, LINC01843, ZNF582-DT, NDUFAF1, NACC2, DOK7, AL139099.1, AC011481.1, PRPSAP2, AF106564.1, LOC124903574, SNORD35B, XNDC1N, TRAFD1, CCT8, ARMC10,
BANF2, RFX6, LINC02002, STX6, TNFRSF18, DPP8, NEURL3, ENSG00000230832, ENSG00000235944, GNPTAB, DGCR2, ENSG00000280530, SV2B, AC008507.2, KIAA1614, ZEB2, SNORA18, ENSG00000267264, MAT2B, GREP1, RPS3P5, ENSG00000228620, SLC1A1, VENTXP1, PTGES,
ATOX1, BFSP1, CEROX1, DENND2A, C1orf159, KCND3-IT1, NXPH1, AUP1, ENSG00000257359, TANC1, C8orf33, ZNF480, SNORD45A, LINC02231, KCNMB4, AC092542.1, COASY, GPATCH8, HACD3, ENSG00000240790, ENSG00000253924, ENSG00000276089, BMAL1, DNAH3, ENSG00000225857,
UGT2A2, NFX1, MNMIP1, KCNK3, HSD17B14, LRRN2, BIRC5, ENSG00000283219, MGAM, ZNF823, AC007679.1, AC007655.1, TTC7B, AC122688.2, GSG1, MIR5700, HSD17B1-AS1, E2F5, ENSG00000272273, ENSG00000276949, LINC02432, AC083880.1, GNL3L, RNA5SP478, AL583722.1,
AP001453.2, RNU6-1, CSNK1G1, GPCPD1, WSCD1, ENSG00000283528, EVA1A-AS, COL4A3, CCNI2, ENSG00000228340, FUT6, LINC01011, NMI, PCSK4, IFI44, HMCES, FBP1, UBXN1, MARCHF6, CIZ1, CR559946.2, SEPHS2, ABI1, PWWP2A, ALKAL1,
PCYT1A, MTCO2P32, SIPA1, LOC391674, ZNF57, RN7SKP117, TRGV5P, ENSG00000223475, FAM9A, HIRIP3, LRRC78P, ENSG00000164393, MIR5683, H4C13, DAXX, CCDC18, LPAL2, TIMM29, NFE2L3, AC096992.2, SLC25A29, AL645924.1, ENSG00000253771, ENSG00000250309, MAOA,
ENSG00000277465, NTN5, U73169.1, IHO1, CHD1L, ENSG00000259115, EPHX1, RNF223, BABAM1, DNAJB9, ZNF687-AS1, ENSG00000279988, PINK1, STUM, ENSG00000250900, ENSG00000159247, ENSG00000231467, BMP2, LPAR2, PFKFB1, AL139254.1, PRLHR, AC026495.1, PRKRA, FLNC-AS1,
ENSG00000262681, PLCD1, AP001527.1, MX1, BCL7A, CHST6, LOC102724849, SLC4A8-AS1, DRC5, AC097532.2, RN7SKP129, CDK12, ENSG00000250629, AC012409.1, LINC02583, SBK3, MAPDA, CFAP418, LINC02056, AL592071.1, ELF2, CBFA2T2, RNF130, SLC17A9, CCP110,
TRAV36DV7, AL078587.1, RNU6-1055P, TJP3, FLJ16779, LILRA5, PRX, ENSG00000269014, PPIG, OSGEP, IMP3P2, CXCL1, MTND5P1, ENSG00000227604, ENSG00000242791, CES3, SNHG15, OCLN, AC007218.1, MIR194-1, FOXP1, GOLGA8A, ENSG00000225282, RPP38, WDR83,
AC138466.1, RWDD4, INPP4B, MT-TF, MANF, ENSG00000279619, ATP5PBP2, TNFRSF10C, UBAC2, MAP2K5-DT, SLC35A5, KRTAP19-4, ITGB4, AC092807.3, KU-MEL-3, ZNF561-AS1, CKB, G3BP2, M6PR, DEPDC1-AS1, FBXO7, OVOL1, ABHD14B, COLCA1, GNE,
EPHA3, SNORD15B, PACS1, HNRNPUL1, HSD11B1, PLD3, PLEKHN1, DVL2, CHURC1, ZBTB40, ADCYAP1R1, ENSG00000213328, DSN1, AC015712.4, GABPA, SLITRK4, MAP3K8, BISPR, AC009120.5, AL158207.2, ZBTB7A, AC002511.1, PCDHGC3, MYO1E, SVBP,
AL161747.2, TSTD1, PDE8A, EXOSC2, ENSG00000228512, ENSG00000255916, KLHDC10, SEC61A1, HIGD1B, CUL4A, SNHG28, PDLIM3, ENSG00000263307, SFXN1, ITPRID2, MIR2114, MED6, AC073342.2, NXPE3, DOHH, ENSG00000267146, ENSG00000230079, NFKBIE, CROCCP3, ENSG00000179038,
ENSG00000216519, KAT14, PSPN, RTKN, FUNDC1, ASPSCR1, C2orf80, POLR2J2-UPK3BL1, LOC105376314, ENSG00000259738, LINC03143, LINC01191, ASNS, CGN, GNG11, FAM167A, SLC4A5, TTC5, ABLIM2, FAM111A-DT, EBF2, TIGD7, AC025048.1, PRDX3, SUCLG2-DT,
UBLCP1, XRCC4, SALL2, MED12, PLSCR2, USO1, ENSG00000236519, AC099550.1, CTDNEP1, ENSG00000224334, INTS6-AS1, LSS, CHMP3, STRN3, SLC37A2, ENSG00000267487, TASP1, ENSG00000259826, EMILIN2, GALNTL6, PDS5B, SCO2, RBIS, CHURC1-FNTB, DHX36,
CLPSL2, ENSG00000275919, DNAJC9, ZMYND15, GJC3, CEP152, COL4A5, SLC25A39, ZNF665, AC104461.1, ARHGEF2-AS1, STARD5, JARID2-AS1, ZNF639, ZNF56P, ENSG00000248515, CHCHD4, SCYL1, NCR3, LOC643381, TCF4, ENSG00000234350, LINC02851, ITGB8-AS1, WNT3,
TAGLN3, AL133551.1, ERF, AC099524.1, FARSA, ZNF470, ENSG00000233885, RNF149, SNX29P2, LINC02642, CHRNA6, CDH18-AS1, SLC47A1, AC097381.3, S1PR1, ENSG00000263884, PPT2-EGFL8, ENSG00000255790, CRIPTO, AC017002.1, ZNF28, SIRLNT, TM4SF4, LOC392787, EMILIN1,
KRTDAP, AC021016.3, ANKRD11-AS2, SIPA1L1, CD86, DSTNP2, LINC02941, SYNGR2, ENSG00000230290, KDM4A, B4GALT5, RN7SL698P, H2AC16, MCC, BTF3, ASXL1, AC002480.4, VPS35, SLC35B2, AC078852.2, AC015908.3, HAGH, RN7SL30P, ENSG00000181511, GTF2F1,
YRDC, C1orf167, ENSG00000272281, IGHV1-3, ATP6V0D1, LRRC77P, INSM2, BCDIN3D-AS1, CPT1B, ENSG00000270149, ENSG00000232412, MIR609, RABEP2, MIR4466, COPS8-DT, LDLRAP1, SRP14-DT, ENSG00000267099, TRGV5, ENSG00000270008, MIXL1, ENSG00000229921, ENSG00000196656, COG4, LOC730668,
KRTAP12-1, LAP3, SNAI1, SFRP1, AJ239318.1, LCMT1-AS2, ENSG00000235546, ENSG00000281657, RNF2, PIK3R5, SYNGR1, ENSG00000250357, ZNF236, AP001469.2, LOC124900375, SEPTIN8, ENSG00000260352, AP003059.2, ENSG00000235062, ENO1-AS1, NEMP2, AKAP9, UTF1, ZNF544, GALNT3,
CHFR, ABAT, OTUD6B-AS1, ENSG00000255823, ABCB7, ENSG00000215448, AQP5, IL5RA, PRRT3, AC108002.1, RNA5SP175, ZNF484, ZC3H8, AC099753.1, MED28-DT, LINC01558, NRN1L, ALG10B, ATCAY, PHYH, PGCKA1, JPX, AC018521.2, PTGS2, ZNF836,
FXYD7, AMMECR1L, MIR4697HG, EPHB4, AC025575.1, APTX, RPL19P9, EIF4EBP1, BCL2L13, SMUG1, HDAC9, TANGO6, BMP8B, SNORA80A, GNG12-AS1, PCTP, BMF, CIMIP5, LRIT3, ENSG00000280303, SLC25A39P2, ENSG00000213122, DDX11L17, LINC01072, DNMBP-AS1,
ENSG00000265690, TMSB4X, PDF, ENSG00000280028, RNU6-324P, MIR4498, AL589739.1, LOC101927609, F9, NEK5, CEBPZ, SSR4, ENSG00000267691, ENSG00000224172, CHAC2, REC8, RNU6-180P, AC087521.1, SAC3D1, IFT122, GNB2, ZNF724, CASK, ILDR1, RPS3A,
SENP6, KCNIP3, AC025271.3, MIR485, ENSG00000214812, F12, AC122719.2, LINC02987, ENSG00000267681, RPL31, LOC105375743, FGF12-AS2, VPS45, ABCF1, ZNF440, A2ML1, LOC124907878, IP6K1, LINC02722, TMEM41A, CLCN1, SDHAF2, NPTX1, COG8, FLI1,
LOC124904795, ARNT2, WDR19, PPME1, ENSG00000231675, AHSG, MAK16, AC093799.1, AC008763.1, AC115099.1, POM121L9P, AKAP10, USP21, PRICKLE2-DT, PRELID3BP5, SH2D1B, CASP9, PSMF1, ARL2-SNX15, AC007036.1, GIPC3, ZBED1, LOC107985020, SNORA74B, ELK3,
ATF2, AHCYL1, ENSG00000231392, AC131254.2, ENSG00000234297, PRAG1, LUC7L2, U2SURP, PAX8-AS1, ADAMTS15, AL512604.3, SF3B1, ENSG00000196114, RPS3P3, MPIG6B, COL7A1, LINC00533, ENSG00000229539, ENSG00000064489, KLF11, XKRX, MTCH2, ENSG00000234627, ZSWIM4, PIGK,
LINC03133, MT-ND3, NUP93-DT, NTNG1, LINC02293, ENSG00000280363, MAN1B1-DT, NSMCE4A, ENSG00000273512, NDUFAF4, KIF7, PLXDC2, AP001628.2, ENSG00000273270, MIR641, CARD10, MRFAP1, TNFSF13B, CLDN4, AC092265.1, DNAAF8, PRKAR1B-AS1, AC055811.3, NME6, AC114401.1,
MED16, MYCNOS, SLC30A3, IGHD6-19, LACC1, AC016700.3, SLC6A9, ENSG00000229122, MATCAP1, RBFOX2, ENSG00000276805, ENSG00000213080, PLEKHH2, ENSG00000239453, SEPTIN12, RAD21L1, RAF1, ENSG00000233259, KRT5, AL137856.1, ENSG00000250825, DAZAP2, KANSL2, SLC49A3, SLC12A2-DT,
IL1R1, SOX18, ZNF426-DT, RARA, ENSG00000258256, PDE6D, AC007786.3, MIR4527HG, NUP62, PGAP3, MIR302D, IPO11, ENSG00000262099, SLC11A2, AL590714.1, C1orf105, ZNF587B, POMT1, RP1, KANSL1, ARL17B, ENSG00000273571, FBXL2, STX11, SDCBPP1,
LIMCH1, TRAJ54, PLCB3, RN7SL832P, DSCR9, RNVU1-1, C19orf44, SYNDIG1, TIGD2, ENSG00000259657, GLTP, RNU1-93P, ENSG00000269307, NRIP3, SETD2, ENSG00000236491, JUND, CFAP20, UBA3, SCRN1, AC005972.1, ENSG00000215311, AC008608.2, ENSG00000245059, SKIL,
FGFBP2, AP005229.2, GIMAP1-GIMAP5, STK32C, ENSG00000235042, LINC03051, CSRNP1, MIR4518, ANKRD60, RASAL2-AS1, BHLHE22-AS1, SMAD3-AS1, ENSG00000227087, GJB7, RPS6KB1, C2orf69, MYLK2, RN7SL337P, TRAJ31, PPP2R1B, PIGZ, LINC02018, MNT, NR0B1, ENSG00000233547,
ENSG00000233352, ENSG00000213117, MEF2C, C8orf58, ENSG00000255704, METAP1D, SLC32A1, AP003717.1, ENSG00000225510, ENSG00000250400, UBE2J2, RIC1, MTCL1, ENSG00000283366, NIPA1, LINC00601, ENSG00000263219, ZNF230, ENSG00000251112, ZNF549, UFM1, ARMCX6, CHPF, NSUN3, CEP85,
CAPN1, KDM6A, MYCL, ENSG00000262001, NAT1, GTF3C2, NELFCD, AC116366.1, AC010776.2, LINC02532, FUBP3, PDLIM2, PFKP, ENSG00000248521, CDC26, TRMT9B, AC012508.2, IGF2R, RABL2A, LRRC56, LNCTAM34A, LOC107986453, TBCC, AC126773.6, ENSG00000276100,
FBLN5, AP000786.1, GSTA5, LINC02243, NSG1, GPR19, ENSG00000283016, AC078929.1, OSTCP1, UBE2G1, SEMA7A, GALNT12, ENSG00000227243, CLNS1A, ENSG00000263017, ENSG00000277583, CCDC14, AC135178.4, AC092143.2, IFT43, DHX37, H4C5, TRAV3, ZFPM1-AS1, LINC00200,
AC009107.1, ENSG00000266824, ENSG00000283515, DACH2, C8orf48, LINC01890, MARCKS, SNORA74D, LOC105369908, AP001120.1, ENSG00000227036, FAM185A, AC137936.1, RNU2-55P, ZBTB44, THRA, NWD2, TFAP4, CALU, ENSG00000255575, IFI30, MALRD1, RNU5E-9P, SH3BP5-AS1, KRT8P31,
SGK2, PDLIM4, ZNF691, ELP6, DYNC2LI1, CFAP418-AS1, LINC01864, ENSG00000197445, ENSG00000234282, ENSG00000225365, ZZEF1, AC010654.1, PIWIL1, AC023137.1, LOC105373496, USP27X, HBM, AC004241.4, AL138963.1, HOXD9, AKR1C2, LINC01978, ENSG00000176700, ADGRL4, COL3A1,
ADRA1D, SMPD1, ENSG00000280734, NXNL2, ENSG00000227195, PLAG1, LINC01093, GADD45A, PRMT2IP, CR559946.1, VAT1L, ENSG00000232068, SNORD38A, LOC101927164, ELL2, FGF7, MTR, LOC101929577, GADD45G, PGM2L1, APMAP, KHDRBS1, RPL21P125, ENSG00000213310, CPEB3,
LDLRAD3, SNORD6, G6PD, ARFRP1, LOC124904137, GP1BB, C10orf88B, U8, NODAL, YIF1B, ABCF3, CASP2, ENSG00000271462, RXYLT1, EIF2A, PTRH2, SELENOF, AC069185.1, DSG1, TRANK1, ENSG00000268784, MS4A6E, SNRK, MSLNL, VPS37B,
ZBTB9, PRKCQ-AS1, COL22A1, TRAJ33, MIR4787, RPL17P39, CRYBB1, KLHL11, ADH6, FIZ1, PLEKHA5, IHH, GOLGA4, ZNF732, JAM3, ENSG00000283117, PRSS22, RPGRIP1, ENSG00000230142, RPL27, RTP3, LYL1, MTHFSD, ZNF599, FOXJ2,
GNA12, AIF1L, CFAP61, ENSG00000267422, PKD2L1, MIR4520-2, S100A3, ENSG00000188850, ONECUT1, KLF13, TMC5, MNS1, LINC00383, PTPRM, MOB3C, LOC124903031, SRF, ZNF326, ENSG00000225870, RPL7P3, SSU72, RPL23A, PROZ, CDH3-AS1, CLCA3P,
ENSG00000275645, NUDT8, SLC34A3, ENSG00000257464, CAPN10-DT, PCDHB9, GLS2, CARNMT1, ZNF501, RBM24, VRK1, FBXO36, ENSG00000260584, DUOX1, AC022784.6, ENSG00000268660, HIF1AN, FOLR1-AS1, AL008721.2, CASKIN1, PSMG4, AC078846.1, ENSG00000260173, AL136115.1, GRIP1,
RNU6-1318P, DDX42, KIAA0825, ENSG00000223774, AC024581.1, MYH9-DT, ENSG00000237939, AL732314.4, MBD3L1, ENSG00000275906, SPINK13, LAMB4, HOXA3, DEFB123, ZNF736, ENSG00000177822, MAGI3, UBE2Q1, LINC01565, LPAR5, RNA5SP202, TRAV8-2, ENSG00000272617, ZNF165, LINC01876,
RMRP, CDAN1, ZNF782, YAE1-DT, ZNF182, AC091564.3, LINC01902, ERCC6L, UGT1A9, ENSG00000250752, LOC100130357, ZNF672, DISC1, AC020928.2, LOC124904048, ENSG00000248925, IDNK, ZBTB14, PRDM9, ENSG00000258677, LINC00910, ENSG00000280032, MPC1L, LINC01895, FBXL4,
RAD54B, MFSD11, PIEZO2, AL121578.3, ST8SIA6-AS1, FIP1L1, CDO1, AC020658.5, ENSG00000279748, NDUFAF8, CFAP52, AL121820.2, KDF1, SBNO1-AS1, NKIRAS2, ENSG00000278928, FAM222A-AS1, C1orf226, GRHL2-DT, UQCRC2, ENSG00000205625, LINC03123, SMAGP, ENSG00000256721, INCENP,
FGD5-AS1, ENSG00000237130, EARS2, DQX1, ELAPOR2, AC106028.4, GGT5, ABLIM3, VCP, ENSG00000213003, AC135048.2, AC116312.1, PIGU, RAB27A, FGF2, ENSG00000237797, SDF2L1, ENOPH1, LRATD1, BLM, CREBZF, CLUHP3, HMGB3P22, PLAC9P1, ENSG00000167459,
TUBA8, FAM86B2, Z85994.1, AC010319.3, RRP8, CUTA, LAMA5, ENSG00000224723, SIRPG, ENSG00000256379, LINC02024, GIMAP5, SLC46A3, ETF1, SLC39A3, MRPL35P4, C2orf72, AC032019.2, ENSG00000220884, ZNF845, SMCO4, LOC390332, MMP17, NCBP3, AFF4-DT,
SLC12A2, AC006064.1, ENSG00000279140, BHLHE40, ENSG00000204894, RBM20, SRRM2-AS1, SNORA67, AC010325.2, AC013356.3, RNF215, AC100871.2, PPP2R2C, LINC02142, ENSG00000260404, MED21, BCAM, GHSR, ST8SIA6, ACOX2, EIF4EBP2, ENSG00000271200, GTPBP4, IGFBP7-AS1, HEYL,
RNU4-50P, FARS2, RBM45, TP53, ZNF354A, LMO4, CTXN2, MTMR3, ENSG00000213177, NFIB-AS1, AC105345.1, DIP2C, ARID1B, SLAIN2, SLC6A13, CDH23-AS1, ENSG00000249129, METRNL, NEK2, GOLIM4, ANKRD20A8P, MSANTD3, ENSG00000254013, C1orf54, ENSG00000219491,
DAW1, AP001267.1, WASH3P, ENSG00000237987, MTND4P6, ENSG00000280554, NFU1, RN7SKP210, ENSG00000118976, TCAM1P, PPP2R5E, GLP1R, PEX2, MIR6075, AC099541.1, AP000879.2, YIPF6, ENSG00000242136, LINC01806, TMEM64, RORA-AS1, GBA3, RPL17P38, RPS15P8, SERPINB8,
ENSG00000261459, ENSG00000250692, CDH3, RFXAP, AL732292.2, ENSG00000272741, SLC45A4, SEMA4G, AQP3, L3HYPDH, MIR6726, NCOA3, CCT6A, ZNF425, LOC124901355, GFI1, PPP4R3A, RN7SL704P, HHATL, IGHV3-21, MIR3907, FBXO2, HLA-DOA, AMZ1, ENSG00000213987,
HAUS1, ENSG00000231079, ENSG00000269303, ENSG00000235045, SUGT1P1, GRM5, TYW2, TTC12, IFNWP19, MPP7, MIR635, LRFN3, OR4D9, AC079336.1, CYP2D8P, PLEKHH1, HFE, MMP26, WSB1, TAGLN, AL117190.2, AAGAB, Z99572.1, GPR107, ENSG00000260870,
MICU1, UQCC5, EIF4A1, ENSG00000229498, CMTM4, HNF4A-AS1, MYO1G, HTRA2, ANKMY2, REEP1, AC112907.3, AC120498.9, ZHX1, ENSG00000273046, CDC27, AVPR1A, POTEH, ALX1, ENSG00000228481, IL17RA, AC010997.3, FCF1P4, ENSG00000226981, LOC100289230, HNF4G,
AC011005.4, ANKRD63, LINC01273, ENSG00000133808, NRN1, PDZRN3, SNORA81, LOC100288208, PTTG1IP, OSBPL10, TRAPPC1, ENSG00000224012, CEP97, ZNF850, VEGFC, ENSG00000238268, LETM2, ADGRL1-AS1, SYNE4, MTNR1B, NEU4, COA6, NPW, ENSG00000270632, GAS2L1,
AL035404.2, CYTH4, JKAMP, ENSG00000214875, LOC107984948, LBX2, STEAP4, LRRC8B, ZNF627, ZNF564, ZNF763, LOC107985122, RPL7A, AL355803.1, COP1, RPL23P11, ENSG00000243243, R3HDM1, WNT10A, SLC25A38, WDR11-DT, AL008635.1, ENSG00000234636, SDF4, AC112220.2,
HAND1, FAM204A, H1-9P, MTMR14, AMH, TMEM169, RPL4P4, RPL12P45, LINC02202, ENSG00000272752, WDR82, SMASR, AC009271.1, C11orf21, ANAPC4, LINC01572, ACSM1, KSR1, KNOP1, AC010997.5, ZNF862, LINC00917, DHTKD1, RCC1L, ZSCAN12,
MRPL16, MIR6794, AL391095.3, KCNH3, HSPA8, ENSG00000183308, POLR2J3-UPK3BL2, GABRE, YWHAE, FCRLA, ENSG00000258691, AL133346.1, F11, C6orf120, ZNF777, ENSG00000271335, ZNF558, TARS2, KYNU, ENSG00000270987, KIF11, CLTA, AL627171.1, DCBLD2, TPTEP1,
VIL1, SPA17, MMS22L, LANCL3, AC007834.1, CYP27A1, RHOQ, SLC30A6, ENSG00000279742, ABCA7, WNT3A, SPDYA, GSK3B, LINC01788, USP32, CFAP20DC, ENSG00000225336, AC013394.1, AC131971.1, SDK1-AS1, BRD1, C7orf25, ESAM, AC011753.2, COX10-DT,
CEP350, TFAP2C, HOXA7, FAM86HP, ENSG00000225264, GNAZ, RRAGA, AKAP1, ANKLE1, TBX1, PIGT, CLIC4, ZNRF1, DEPDC1B, AL592295.4, SPATA13, HIP1R, TWSG1-DT, CCDC13, ENSG00000236591, SPATS1, ENSG00000254119, ENSG00000278592, ENSG00000234620, KRT8P32,
MRPS10, MIR3181, AP000553.3, LOC400622, DAAM1, IWS1, CCDC13-AS2, ENSG00000181977, FGF5, AC009961.1, LINC00648, DNASE1L1, CSPG5, AC112219.2, FHOD1, TSTD3, AC016405.2, CPT1C, MIR124-1HG, SHISA2, GTF2A1, ENSG00000231743, DGUOK, GK2, LINC02693,
TMEM182, BCAN, SREBF1, TSC22D2, STOML1, SLC35A3, AL133342.1, UBAC2-AS1, FOXI3, CNTD1, FOXA2, ZNF252P-AS1, ENSG00000259080, DENND6A, ANKRD27, LINC02098, TMEM259, CWF19L2, ENSG00000116957, SPX, CD300C, TRAPPC12, ASB8, SLC35C1, MGAT2,
SELENOS, RNA5SP333, TRAPPC3, ENSG00000228918, AC009087.1, AC025262.1, ENSG00000256594, TBCA, MYO15A, ENSG00000230647, AC073657.1, FAN1, GID8, DMTF1-AS1, ZNF890P, VSTM2B, ACAT2, CFAP300, ENSG00000238250, H2BC3, AEBP1, AC138956.2, SIX4, DDC-AS1, ZNF79,
ENSG00000230500, MRPS5, KATNA1, AL807752.2, ZDBF2, EVL, CCL26, TTC32, DTX4, TAS2R19, CDH5, ENSG00000249320, SEMA3F, ENSG00000227585, ENSG00000227236, RPL10P12, WDR18, HBG2, TMEM141, POLK, PSMB5, ENSG00000233891, LOC359819, ENSG00000260123, MIR5188,
ENSG00000237490, SULT1A2, SLC39A6, TKTL2, MC4R, GPATCH1, MIR3686, ENSG00000255145, AC073842.1, AC022916.1, AC087276.2, ENSG00000250622, AC106820.4, L1TD1, UBE2E2, YWHAH, IL15RA, ENSG00000261054, AL390066.1, ENSG00000261725, ARHGEF4-AS1, TAF1B, COX5B, CLCN7, ENSG00000266973,
CASR, KPNB1-DT, CCDC185, GRWD1, C3orf18, ENSG00000270916, ENSG00000224565, CXorf58, CNOT3, ENSG00000267532, AP001893.3, CAMSAP3, PEX6, ADRB3, RRAD, SORBS3, NECAB3, CHROMR, MAP3K21, ENSG00000245468, SEPTIN4, TRIM69, ENSG00000150526, ZNF169, ENSG00000228986,
LINC01569, ENSG00000278050, JAM2, ZNF714, ENSG00000278572, AC004691.1, RNU6-548P, ZNF721, CHAT, LYST, PURB, EPHA1, FAM181A, RN7SKP94, CIMAP1B, AC119868.2, CHRNA9, ADGRF3, AC093249.2, TPM3, ID1, TLCD1, SPATA16, SPACA5, RP2,
OSTCP2, GAL3ST1, AC005562.1, DEFB124, ABHD10, KLK1, DBF4B, TM4SF1-AS1, EIF4EBP3, RPS2P47, NRROS, GABRA1, CYP39A1, IGKV2D-40, SNORD88C, DUSP2, LOC101929297, AC111149.2, ALDH1A3, GALNT11, RBBP8-AS1, INO80B-WBP1, PMS2P3, IPO9, MSH5,
VIP, CCDC9B, ATP11A, ENSG00000273167, MRPL21, MIR31HG, TBC1D12, HNRNPDL, AC106874.1, AC022447.2, RMP24P1, CDC42EP3, ENSG00000225642, AC007405.2, ENSG00000258539, PNPLA2, SYPL2, AC004895.1, RN7SL672P, ENSG00000274317, HMBS, GYG2, ECEL1P2, NDUFV1, DNAAF19,
MYH16, MIR1587, UTP11, PTPRR, IGLC2, ZNF430, ENSG00000223797, MAPK8IP3-AS1, ENSG00000281620, ZNF222, DNAI1, RBM39, HIBADH, MIR3193, EFNA2, PPP4R2P5, CYB5D2, ENSG00000237107, MCM3, ENSG00000277511, SLFN12L, LOC105378305, KAT2A, TMEM94, TACR1,
CDIP1, ZCCHC8, LIMD1, MIR6798, MIR3671, RTL8B, TPI1, RN7SKP114, AP001496.2, RPL18P4, ENSG00000227755, ENSG00000254274, MIR6083, LINC00310, AC012442.2, NPB, LRCH4, IP6K2, HPS6, ENSG00000252410, DHPS, HNRNPU, TRPC5, PLEKHA8P1, KCNH6,
PALLD, HOMER2, STOX1, LIN7B, RNU5E-4P, ENSG00000229276, AC008569.2, CREB3, JHY, AL049648.1, ENSG00000254727, AC073046.1, ENSG00000267278, SLC39A12, NLGN4X, RGS7, PRSS21, TIPARP, TEF, CLCF1, NRG2, AL445288.1, PALM, RASSF6, PIK3C2A,
SNORD46, AL121970.1, LAMTOR1, SVIP, GPC2, SERTAD2, LIG1, BPNT1, LOC124902534, TRPC4AP, ENSG00000264914, DPYSL5, DDR2, LILRB4, RPS2P36, ENSG00000276386, RELL1, TBC1D10A, SNORD21, ENSG00000230866, PDK2, METTL13, VPS16, SNORA80E, FZD5,
RNGTT, CHERP, WDR90, ENSG00000225978, STX4, ENSG00000274481, OR7E14P, LY6K, AC092468.1, RAB5C, AC004771.3, ATAD5, AC006435.3, SNORA26, ENSG00000233040, RPS17P10, RPL9P12, PHLDA1-AS1, DPM2, KIRREL3-AS3, ENSG00000231916, LOC124904863, MC3R, GCNT1, CCDC8,
ADIPOR2, RDH10-AS1, PACC1, AL020996.1, XPR1, ENSG00000254678, PFN3, AC084211.1, ENSG00000280222, KYAT3, LOC107986281, AC023906.3, TEX35, AC083900.1, LARS1, STAMBP, UBA6-DT, AC114488.3, HLA-DRA, ENSG00000235790, G6PC2, TUBB8P1, OTX1, PPWD1, UBR4,
JMJD1C-AS1, KCTD2, BICD1-AS1, OVGP1, CACNA1B-AS2, ENSG00000279979, KRT23, H3P9, CAVIN4, ENSG00000255104, QTMAN, CARMIL2P1, NT5M, SLFN5, ENSG00000242613, SMAD6, AGL, TRBV7-9, AC005288.1, GSN-AS1, ASIC4, ENSG00000268083, CEACAM16-AS1, H4P1, AL161785.3,
GSTM2, KCTD18, SHISA6, NES, YEATS2, RASSF8, TRUB1, AC144836.1, PTP4A3, LINC02957, ENSG00000229672, USP10, GPRC5D-AS1, BFAR, ENSG00000264970, ENSG00000279152, LOC105377261, ENSG00000249410, ENSG00000267706, IGFBP2, TMEM231, RSPH4A, SNORD60, MTHFD1L, MCFD2-AS1,
TSPAN18, AC124301.1, CEP70, ZMYM2, RDUR, RNU1-8P, SNX11, ZNF16, CDADC1, LINC02893, BOLA3, GNAO1, AL162151.1, CKMT2, ENSG00000254363, CXCL6, H3P41, ZBTB18, ENSG00000280331, MEMO1, ZNF814, TNFRSF10D, DDAH2, AC013356.4, PGAM1,
ENSG00000227141, CD247, TMED1, MMRN2, ZKSCAN3, REDIC1, SYNE3-AS1, ENSG00000249012, RPL21P103, ROR1, GIPC1, ENSG00000213201, ARHGAP25, SHLD3, TMEM272, CHRNG, LDHAL6A, B3GALNT2, FOXA3, RNA5-8SP5, ENSG00000174840, SP6, CACNA1G-AS1, RNF170, ENSG00000257221

Factor: YY1 (YY1 transcription factor)
